autosomal dominant nonsyndromic deafness 84
Rattus norvegicus, Alliance of Genome Resources disease annotations

An autosomal dominant nonsyndromic deafness characterized by bilateral, progressive sensorineural hearing loss with variable onset and audiogram shape that has material basis in heterozygous mutation in the ATP11A gene on chromosome 13q34.

Identifier: DOID:0070604
Synonyms: autosomal dominant deafness 84; DFNA84; HEARING LOSS, AUTOSOMAL DOMINANT 84
Parent terms: is a autosomal dominant nonsyndromic deafness
Evidence codes: IEA electronic annotation

Associated genes (1):
- Atp11a (ATPase phospholipid transporting 11A): implicated via orthology, IEA based on ATP11A (Hsa)
